normal maintenance of mitotic sister chromatid cohesion
Schizosaccharomyces pombe, PomBase single-locus phenotype annotations

A cellular process phenotype in which maintenance of mitotic sister chromatid cohesion is normal (i.e. indistinguishable from wild type). Maintenance of mitotic sister chromatid cohesion is the process in which the association between sister chromatids of a replicated chromosome is maintained as chromosomes condense, attach to the mitotic spindle, and congress to the metaphase plate.

Identifier: FYPO:0005313
Synonyms: normal maintenance of mitotic chromosome cohesion; normal maintenance of mitotic sister chromatid cohesion during vegetative growth
Parent terms: is a normal cellular process during vegetative growth

Genes whose perturbation gives this phenotype (1):
- eso1 (mitotic cohesin N-acetyltransferase/DNA polymerase eta Eso1 fusion protein): eso1-G799D (amino_acid_mutation, Not assayed or wild type, microscopy) PMID:10779336
